# embryonic intercalary segment

Organism: Drosophila melanogaster
Source: FlyBase phenotype annotations (phenotypic class, or the anatomical structure affected)

Any intercalary segment of the embryo.

Genes whose perturbation gives this phenotype (3):
- croc (crocodile): croc<75-3> PMID:7489720; croc<UH> PMID:7489720; croc<5F59> PMID:7489720
- btd (buttonhead): btd<XA> PMID:1974035; btd<XG> PMID:10220418; btd<XG> PMID:10830964; 2 more
- cnc (cap-n-collar): cnc<VL110> PMID:7867505; cnc<EB6> PMID:7867505; cnc<05561> PMID:7867505; 1 more

Further genes annotated to more specific terms (5):
- D (Dichaete)
- ems (empty spiracles)
- lab (labial)
- vnd (ventral nervous system defective)
- Dr (Drop)

Identifier: FBbt:00000161
Parent terms: is a intercalary segment; is a embryonic procephalic segment
Child terms with annotated genes: embryonic tritocerebrum (6)
